# malate dehydrogenase (decarboxylating) (NADP+) activity

Organism: Gallus gallus
Source: Gene Ontology annotations
Aspect: molecular function
Evidence codes: IBA biological aspect of ancestor; IEA electronic annotation; ISS sequence or structural similarity

Catalysis of the reaction: (S)-malate + NADP+ = pyruvate + CO2 + NADPH.

Genes annotated directly (3):
- ME3 (malic enzyme 3): enables, IEA; IBA
- ME1 (malic enzyme 1): enables, IEA; IBA; ISS
- LOC121108229 (NAD-dependent malic enzyme, mitochondrial-like): enables, IBA

Identifier: GO:0004473
Parent terms: is a malic enzyme activity; is a oxidoreductase activity, acting on the CH-OH group of donors, NAD or NADP as acceptor
